portion of organism substance
Danio rerio, FishEnrichr library Anatomy GeneRIF

Set type: genes linked to the term through PubMed papers that mention both

Genes (12):
slc26a2, atp2b1a, add3a, cdk5, slc12a2, nherf1a, jag1b, dio3a, stm, otol1a, jag2b, fgf4
